ABalpaaapap
Caenorhabditis elegans, WormBase anatomy annotations

embryonic cell

Identifier: WBbt:0006471
Parent terms: is a apoptotic cell; is a embryonic cell

Genes expressed here (3):
- egl-18 (Putative transcription factor egl-18): WBPaper00004833
- elt-6 (Transcription factor elt-6): WBPaper00004833
- hcp-3 (Histone H3-like centromeric protein hcp-3): uncertain, WBPaper00005281
